BMP5
Homo sapiens, Harmonizome dataset Pathway Commons Protein-Protein Interactions

bone morphogenetic protein 5. This gene encodes a member of the bone morphogenetic protein family which is part of the transforming growth factor-beta superfamily. The superfamily includes large families of growth and differentiation factors. Bone morphogenetic proteins were originally identified by an ability of demineralized bone extract to induce endochondral osteogenesis in vivo in an extraskeletal site. These proteins are synthesized as prepropeptides, cleaved, and then processed into dimeric proteins. This protein may act as an important signaling molecule within the trabecular meshwork and optic nerve head, and may play a potential role in glaucoma pathogenesis. This gene is differentially regulated during the formation of various tumors. [provided by RefSeq, Jul 2008] (NCBI Entrez Gene Database, 653)

Link: http://www.ncbi.nlm.nih.gov/gene/653
Set type: interacting protein
Association: protein-protein associations from low-throughput or high-throughput protein-protein interaction data
Measurement: association by data aggregation

Genes (16):
MAP3K7CL BAMBI SMAD1 HNF4A NOG RRAS HRAS NRAS CHRDL2 SMAD2 BMPR1A FST SMAD9 MAP3K7 SMAD3 FKBP1A
